Jun (Jun proto-oncogene, AP-1 transcription factor subunit)
Mus musculus, DoRothEA

Confidence scale: A (highest, curated) to E (lowest, predicted from motifs or co-expression)

Confidence A, negative mode of regulation (9):
- Cdkn1a (cyclin dependent kinase inhibitor 1A)
- Cyp19a1 (cytochrome P450, family 19, subfamily a, polypeptide 1)
- Il2 (interleukin 2)
- Lbp (lipopolysaccharide binding protein)
- Myc (Myc proto-oncogene, bHLH transcription factor)
- Nqo1 (NAD(P)H dehydrogenase, quinone 1)
- Pgr (progesterone receptor)
- Trp53 (transformation related protein 53)
- Vegfa (vascular endothelial growth factor A)

Confidence A, positive mode of regulation (118):
Abcb1a, Abcb1b, Acta1, App, Atf3, Batf3, Bdkrb1, Brca1, Ccl2, Ccl5, Ccnd1, Ccnd2, Cd44, Cd82, Chga, Crem, Csf2, Csta1, Csta2, Csta3, Cstdc4, Cstdc5, Cstdc6, Cyp11a1, Cyp2j13,
Cyp2j9, Ddit3, Edn1, Egfr, Eln, Ets1, Ets2, Ezr, F3, Fas, Fasl, Fos, Fosl1, Gclc, Gja6, Gnrhr, Hey1, Icam1, Ier5, Ifnb1, Ifng, Igf1, Il12a, Il12b, Il1a,
Il1b, Il24, Il5, Il5ra, Il6, Itgax, Krt16, Mat2a, Mgp, Mmp10, Mmp12, Mmp13, Mmp1a, Mmp1b, Mmp2, Mmp3, Mmp7, Mmp9, Myb, Nat1, Nat2, Nat3, Nfkb2, Ngf, Nos2,
Npy, Nr3c1, Ntrk1, Nts, Oxtr, Pdha1, Penk, Pla2g4a, Plat, Plaur, Pold2, Ppara, Ppard, Ptgs2, Ptn, Ptx3, Rarb, Relb, Ren1, Rhob, Runx2, Sele, Serpine1, Smad7, Spi1,
Spp1, Sprr3, Stfa1, Stfa2, Stfa2l1, Stfa3, Stmn1, Tff1, Tfpi2, Tgfb1, Timp2, Tnc, Tnf, Txn1, Vcam1, Vdr, Vegfd, Vim
